# Retinitis Pigmentosa

Organism: Homo sapiens
Source: Comparative Toxicogenomics Database

Marker or mechanism genes (35):
- PDE6G (phosphodiesterase 6G): OMIM 268000
- RPE65 (retinoid isomerohydrolase RPE65): PMID 16272259, 16968212, 9501220
- ABCA4 (ATP binding cassette subfamily A member 4): PMID 16968212
- AIPL1 (AIP like 1 HSP90 co-chaperone): PMID 16272259
- ATF6 (activating transcription factor 6): PMID 26029869
- LRAT (lecithin retinol acyltransferase): OMIM 268000
- IMPDH1 (inosine monophosphate dehydrogenase 1): PMID 11875050, 16384941
- CRB1 (crumbs cell polarity complex component 1): PMID 10508521, 11389483, 16272259
- RGR (retinal G protein coupled receptor): PMID 10581022, 16968212
- PDE6B (phosphodiesterase 6B): PMID 8394174
- CNGA1 (cyclic nucleotide gated channel subunit alpha 1): PMID 7479749
- PDE6A (phosphodiesterase 6A): PMID 21039428, 27551530, 7493036
- GUCY2D (guanylate cyclase 2D, retinal): PMID 16272259
- RBP3 (retinol binding protein 3): PMID 23486466
- MERTK (MER proto-oncogene, tyrosine kinase): PMID 11062461
- UNC119 (unc-119 lipid binding chaperone): PMID 11006213
- RPGRIP1 (RPGR interacting protein 1): PMID 16272259
- CNGB1 (cyclic nucleotide gated channel subunit beta 1): PMID 11379879
- SAG (S-antigen visual arrestin): PMID 9565049
- RHO (rhodopsin): PMID 16737970, 18273801, 19206210, 2137202, 2215617
- RDH12 (retinol dehydrogenase 12): PMID 16968212
- ROM1 (retinal outer segment membrane protein 1): OMIM 268000
- CLRN1 (clarin 1): OMIM 268000
- IDH3B (isocitrate dehydrogenase (NAD(+)) 3 non-catalytic subunit beta): PMID 18806796
- EYS (EGF-like photoreceptor maintenance factor): PMID 18836446
- DHX38 (DEAH-box helicase 38): PMID 30208423
- SPATA7 (spermatogenesis associated 7): PMID 19268277
- ARL6 (ARF like GTPase 6): OMIM 268000
- CFAP418 (cilia and flagella associated protein 418): OMIM 268000
- CRX (cone-rod homeobox): OMIM 268000
- USH2A (usherin): PMID 10775529, 15025721, 9624053
- NRL (neural retina leucine zipper): PMID 10192380, 12796249
- RPGR (retinitis pigmentosa GTPase regulator): PMID 10094550, 12920075, 17480003
- TTPA (alpha tocopherol transfer protein): PMID 10896705
- GUCA1B (guanylate cyclase activator 1B): PMID 15452722

Identifier: MESH:D012174
